PMC5189935-pmed.1002201.s013.xlsx-HR-HER2- Amplification-11Q13 2 ERBB2
Homo sapiens, Enrichr library Rummagene kinases

Study: PMC5189935
Set type: gene sets mined from supplementary tables of open-access papers
Resource: https://rummagene.com/

Genes (11):
- AIP (AHR interacting HSP90 co-chaperone)
- CABP2 (calcium binding protein 2)
- CABP4 (calcium binding protein 4)
- CDK2AP2 (cyclin dependent kinase 2 associated protein 2)
- CORO1B (coronin 1B)
- GPR152 (G protein-coupled receptor 152)
- GSTP1 (glutathione S-transferase pi 1)
- PITPNM1 (phosphatidylinositol transfer protein membrane associated 1)
- PTPRCAP (protein tyrosine phosphatase receptor type C associated protein)
- RPS6KB2 (ribosomal protein S6 kinase B2)
- TMEM134 (transmembrane protein 134)
